MRRFP1 (Homo sapiens): relations recorded in curated interaction databases

MRRFP1 interacts with MRRF (BioGRID) [PMID 26186194, 28514442, 33961781].